2-(3,4-METHYLENEDIOXYPHENYL)BENZOTHIAZOLE
Homo sapiens, DGIdb

Targets (10):
- RELA (RELA proto-oncogene, NF-kB subunit): DTC
- SMN2 (survival of motor neuron 2, centromeric): DTC
- NPC1 (NPC intracellular cholesterol transporter 1): DTC
- ATAD5 (ATPase family AAA domain containing 5): DTC
- NFKB1 (nuclear factor kappa B subunit 1): DTC
- SMN1 (survival of motor neuron 1, telomeric): DTC
- RAB9A (RAB9A, member RAS oncogene family): DTC
- HSD17B10 (hydroxysteroid 17-beta dehydrogenase 10): DTC
- TP53 (tumor protein p53): DTC
- NFKB2 (nuclear factor kappa B subunit 2): DTC
